Organism: Drosophila melanogaster
Source: Alliance of Genome Resources disease annotations
Evidence codes: IEA electronic annotation

Associated genes (1):
- PGAP3 (Post-GPI attachment to proteins 3): implicated via orthology, IEA based on PGAP3 (Hsa)

Further genes annotated to more specific terms (6):
PGAP2, PIG-V, PIG-Wa, CG7990, PIG-O, PIG-Wb

Disease: hyperphosphatasia with impaired intellectual development syndrome
An autosomal recessive intellectual developmental disorder characterized by hyperphosphatasia and intellectual disability. Distinctive facial features including hypertelorism, long palpebral fissures, a nose with a broad bridge and a rounded tip, downturned corners of the mouth, and a thin upper lip are also often observed.
Identifier: DOID:0070431
Synonyms: HPMRS; hyperphosphatasia-intellectual disability syndrome; hyperphosphatasia with intellectual disability syndrome; hyperphosphatasia with mental retardation; hyperphosphatasia with mental retardation syndrome; Mabry disease
Parent terms: is a autosomal recessive intellectual developmental disorder; is a phosphorus metabolism disease; is a Multiple Abnormalities
Child terms with annotated genes: hyperphosphatasia with impaired intellectual development syndrome 5 (2); hyperphosphatasia with impaired intellectual development syndrome 1 (1); hyperphosphatasia with impaired intellectual development syndrome 2 (1); hyperphosphatasia with impaired intellectual development syndrome 3 (2); hyperphosphatasia with impaired intellectual development syndrome 4 (1)
